GR ChIP-Seq in skeletal muscle
Homo sapiens, Enrichr library Enrichr Users Contributed Lists 2020

Set type: gene lists contributed by users
Resource: https://maayanlab.cloud/Enrichr

Genes (1639):
ABCC4, ABHD11, ABHD14B, ABHD17C, ABL1, ABTB2, ACAA2, ACACB, ACADSB, ACAP2, ACBD5, ACKR2, ACKR3, ACOT11, ACOT7, ACSS3, ACTA1, ACTB, ACTN3, ACTR2, ACTR3, ACTR3B, ACTR6, ACVR1, ACVR1B,
ADAD2, ADAMTS1, ADAMTS14, ADAMTS15, ADAMTS20, ADAMTS4, ADAMTS6, ADAMTSL2, ADAMTSL4, ADAP2, ADCY6, ADD1, ADGRF1, ADGRF5, ADNP, ADORA1, ADRA1D, AEBP1, AFF1, AFG3L2, AGFG2, AGL, AHCYL1, AHNAK, AIP,
AK1, AKAP11, AKAP8L, AKT2, ALAS1, ALDH3A2, ALDOA, ALDOB, ALKBH5, ALOXE3, ALPK2, AMOTL2, AMPD1, AMZ2, ANGPTL4, ANGPTL7, ANK3, ANKRD29, ANKRD61, ANKRD9, ANO6, ANXA11, ANXA7, AOX1, AP1G1,
AP4E1, AP5S1, APBB3, APMAP, APOA1, APOBEC2, APOD, APOL6, APOO, AQP11, AQP8, ARFGAP2, ARHGAP4, ARHGAP5, ARHGAP8, ARHGEF11, ARHGEF12, ARHGEF37, ARID1A, ARID1B, ARID2, ARID3A, ARID3B, ARID5A, ARIH1,
ARL4D, ARMC1, ARMC12, ARMC2, ARRDC2, ART3, ASAH2, ASB11, ASB15, ASB2, ASB8, ASCC1, ASPSCR1, ASRGL1, ATF4, ATF6, ATF7, ATF7IP, ATG101, ATG9B, ATL2, ATN1, ATP1B4, ATP2A1, ATP2B3,
ATP9A, ATRNL1, ATXN1, ATXN2L, ATXN7L2, ATXN7L3, AUH, AXIN2, AXL, AZI2, AZIN1, B3GALNT2, B4GALNT4, B4GALT1, B4GALT7, BAD, BAG1, BAG3, BAHCC1, BAK1, BAZ2A, BBC3, BBS1, BCAM, BCAR1,
BCAT2, BCL11B, BCL2L1, BCL2L11, BCL3, BCL6, BCL9L, BCORL1, BEST3, BGN, BHLHE23, BHLHE40, BHLHE41, BIRC2, BLOC1S1, BMP8A, BMP8B, BMPR1A, BNIP3, BOD1, BOD1L2, BPTF, BRD2, BRPF1, BRWD1,
BSDC1, BSG, BTBD16, BTBD2, BTG2, C1GALT1, C1QTNF1, C1QTNF6, C2CD2, C8orf44-SGK3, CACNA1S, CACNG1, CACNG2, CACTIN, CALM1, CALM2, CALM3, CAMK2A, CAMK2D, CAMK2N1, CAMTA1, CAND1, CAPN2, CAPN9, CAPRIN1,
CARD14, CARM1, CARNS1, CASQ1, CAST, CAV1, CBLC, CCDC102A, CCDC107, CCDC124, CCDC134, CCDC28B, CCDC43, CCDC57, CCDC85A, CCDC88A, CCDC9, CCDC91, CCL1, CCL28, CCNC, CCND1, CCNK, CCR10, CCSAP,
CD164L2, CD248, CD3E, CD63, CD79B, CD93, CDC14A, CDC14B, CDC14C, CDC34, CDIPT, CDK12, CDK13, CDK19, CDK5RAP1, CDK5RAP3, CDK8, CDKN1A, CDKN1B, CEBPB, CEBPD, CEBPG, CECR2, CELA3A, CELA3B,
CELSR3, CEP295NL, CEP57L1, CEP85L, CERK, CFAP100, CFAP126, CFAP97, CHAC1, CHCHD6, CHD1, CHD2, CHD8, CHIT1, CHP1, CHRAC1, CHRDL2, CHRNA1, CHRNA9, CHST3, CIART, CIC, CIMAP1D, CIPC, CISH,
CITED2, CIZ1, CKM, CLASP1, CLCN1, CLCN7, CLDN14, CLIC4, CLIP1, CLK4, CLN6, CLPTM1, CLTC, CLUH, CMKLR1, CMYA5, CNKSR1, CNN3, CNNM3, CNOT12, CNOT6, CNTFR, COL5A3, COL7A1, COMMD5,
COPG1, COPS6, COQ7, COQ8A, CORO1B, CORO6, COX20, CP, CPED1, CRADD, CRB2, CREB3L1, CREBRF, CRELD2, CRIP1, CRISPLD2, CROCC, CRTAP, CRY2, CRYGB, CRYGN, CSDE1, CSK, CSNK1A1, CSNK1D,
CSNK1G2, CSPP1, CTDNEP1, CTDSP1, CTNNA1, CTNNB1, CTSO, CUEDC1, CXXC5, CYB561, CYP11A1, CYP27A1, CYTH1, DAB2IP, DAG1, DAGLA, DAPK1, DAPK2, DBN1, DBP, DCAF11, DCAF5, DCPS, DCSTAMP, DCUN1D3,
DDIT4, DDR1, DDX17, DDX5, DENND6A, DENR, DEPTOR, DES, DHODH, DHRS11, DHRS3, DIAPH1, DLAT, DLGAP4, DMXL2, DNAJB1, DNAJB12, DNAJB5, DNAJC5G, DNPEP, DOC2B, DOK1, DOLPP1, DOT1L, DPF1,
DPH3, DPH3P1, DPT, DPY19L3, DPYS, DRC8, DSE, DSTN, DTNA, DUBR, DUSP1, DUSP12, DUSP14, DUSP16, DUSP18, DUSP7, DYNLRB2, E2F3, EAPP, EBAG9, EBF2, EBPL, EDEM2, EDN2, EED,
EEF1A2, EEF2K, EEPD1, EFCAB9, EFHD2, EFNB2, EGR1, EHD1, EHD2, EHD3, EIF4A1, EIF4A2, EIF4G2, ELDR, ELF4, ELK4, ELL2, ELMO2, ELMOD3, ELOVL3, ELOVL5, ELP5, EMID1, EMILIN1, ENO3,
EP300, EPAS1, EPB41, EPB41L4B, EPHB3, EPN2, EPPK1, ESYT2, ETFB, EVA1C, EXOSC1, EXT1, EZH1, FAAP100, FAAP20, FAM107A, FAM117B, FAM168A, FAM174A, FAM220A, FAM220BP, FAM24A, FAM24B, FAM53A, FAM53B,
FAM53C, FAM78A, FAT1, FBXL15, FBXL19, FBXL20, FBXL3, FBXO11, FBXO30, FBXO31, FBXO32, FBXO46, FBXW10, FBXW10B, FBXW8, FCER1G, FDXR, FEM1A, FGD3, FGF20, FGF6, FGF9, FGL1, FGR, FHL3,
FHOD3, FILIP1, FITM2, FKBP14, FKBP2, FKBP5, FLCN, FLNC, FLOT2, FMO2, FNDC3B, FOS, FOSB, FOSL2, FOXE3, FOXJ2, FOXJ3, FOXO3, FOXP1, FOXS1, FRAT1, FRAT2, FRMD4B, FRYL, FTH1,
FUS, FXYD1, FXYD3, FZD4, GAA, GAB2, GAB4, GABRR2, GADD45A, GADD45B, GADD45G, GALE, GALNT16, GAPDH, GAPVD1, GBE1, GBX1, GCH1, GDI2, GET4, GGT7, GID8, GLB1L2, GLI2, GLIS2,
GLRA1, GLRX3, GLS, GLUL, GMEB1, GNAS, GNB2, GNG3, GNG7, GOT1, GPBP1, GPCPD1, GPD1, GPD2, GPIHBP1, GPR146, GPR15, GPR157, GPR161, GPR84, GPRC5C, GPT, GPT2, GPX2, GRAMD1A,
GRAMD4, GRB10, GRB2, GRIFIN, GRK1, GRN, GRTP1, GSE1, GSK3A, GSK3B, GSN, GSTT4, GTF2A1, GTF2I, GTF3C5, GTF3C6, GUCA2B, GUCD1, GYPC, GYS1, H6PD, HBP1, HCLS1, HDAC2, HDAC3,
HDAC7, HDDC2, HDHD3, HDHD5, HEATR5A, HECTD1, HEMK1, HES1, HEXIM1, HEXIM2, HEYL, HHAT, HHATL, HHIPL1, HIBADH, HIF1A, HIF3A, HILPDA, HIP1R, HIPK1, HIPK3, HIVEP1, HIVEP2, HJURP, HK2,
HLF, HLX, HMGA1, HMGB1, HMOX1, HMOX2, HNRNPA0, HNRNPA2B1, HNRNPAB, HNRNPDL, HNRNPF, HNRNPL, HNRNPU, HNRNPUL2, HOXA4, HOXA7, HPCAL1, HPN, HR, HS6ST1, HSD11B2, HSP90AB1, HSP90AB3P, HSPA8, HSPB1,
HSPB7, HSPB8, HSPBP1, HTRA1, HTRA4, HUWE1, IBTK, ID3, IDH1, IER5L, IFI35, IFITM10, IFITM2, IFITM3, IFRD2, IFT140, IGF1R, IGF2R, IGFBP4, IGSF21, IL12A, IL15RA, IL22RA2, IL3RA, IMPA2,
ING1, INPP5K, INPPL1, INSM2, INSR, INTS6, IP6K3, IPO13, IQSEC3, IRAK3, IRF2, IRF2BP2, IRF2BPL, IRS2, ITGA5, ITM2B, ITPR2, ITPRIPL2, JADE2, JARID2, JMJD1C, JOSD1, JPH2, JUN, JUNB,
JUND, JUP, KANK2, KAT6A, KAT6B, KATNAL2, KATNB1, KCMF1, KCNE4, KCNG2, KCNG4, KCNJ11, KCNV2, KCTD15, KCTD20, KDM3A, KDM4C, KDM5B, KDM6B, KEAP1, KHSRP, KIF1C, KIF2C, KIF3C, KLF10,
KLF13, KLF15, KLF6, KLF7, KLF9, KLHDC10, KLHDC3, KLHL21, KLHL24, KLHL26, KLHL30, KLHL31, KLHL33, KMT2A, KMT2B, KMT2D, KMT5B, KPNA1, KPNA2, KPNA4, KSR1, LAMB2, LAMB3, LAMC1, LAMP1,
LANCL2, LAPTM4A, LAPTM5, LARP1, LARP1B, LATS2, LAX1, LBP, LBX1, LCA5L, LDB3, LDHA, LEFTY1, LETM2, LGALS1, LGALS8, LGI1, LHPP, LIFR, LIMD1, LIMK1, LIMS2, LIN28A, LIN52, LINGO3,
LIPC, LIPE, LIPT1, LMF1, LMNA, LMNTD1, LMO4, LMOD2, LNPEP, LPCAT2, LPCAT3, LPIN1, LPL, LRCH4, LRG1, LRIG1, LRP1, LRP5, LRRC20, LRRC30, LRRC58, LRRC75A, LRRFIP1, LRTOMT, LSM2,
LSM4, LSM6, LSP1, LTBP3, LUC7L2, LYNX1, LYNX1-SLURP2, LYST, LZTS2, MAFB, MAFK, MALAT1, MAML3, MAN1A2, MANEA, MANF, MAP1LC3A, MAP2K2, MAP2K3, MAP3K3, MAP3K6, MAPK14, MAPKAPK3, MAPKBP1, MARK2,
MARVELD1, MAT2A, MAX, MB, MBD3, MBNL2, MCHR1, MDGA1, MECP2, MED24, MED30, MEDAG, MEF2A, MEGF8, MEIS1, MERTK, METAP2, METTL21C, METTL25, MFAP5, MFSD1, MFSD11, MGA, MGAT1, MGST3,
MICAL2, MIDN, MIR143, MIR17, MIR190A, MIR193A, MIR204, MIR22, MIR22HG, MIR23A, MIRLET7B, MKNK2, MLF1, MLLT6, MLPH, MLXIP, MLXIPL, MMEL1, MMP19, MMP27, MMS19, MN1, MNT, MOCS1, MORF4L1,
MORN3, MOSPD1, MPC1, MPC2, MPG, MPHOSPH9, MPI, MPP3, MREG, MRGPRE, MRLN, MROH1, MRPL14, MRPL33, MRPL45, MRPL48, MRPS27, MSRB1, MSS51, MTCH1, MTFP1, MTG1, MTMR10, MTMR4, MUSK,
MXD1, MXD4, MXRA8, MYADM, MYBPC1, MYBPC2, MYBPH, MYF6, MYH1, MYL1, MYL10, MYL12A, MYL12B, MYLK2, MYLK4, MYO18A, MYO1C, MYOG, MYOM1, MYOM2, MYOT, MYOZ1, MYOZ3, MYPN, NACC2,
NADK, NAIF1, NANS, NAP1L1, NAPA, NAPEPLD, NARF, NAV2, NCF4, NCOA1, NDC1, NDFIP1, NDRG2, NDUFA10, NDUFA13, NDUFB7, NDUFC2, NDUFC2-KCTD14, NEAT1, NECTIN3, NEK10, NEK7, NEMF, NFAT5, NFATC1,
NFE2L1, NFE2L2, NFIA, NFIB, NFIC, NFIL3, NFIX, NFKBIA, NFYB, NIPBL, NME1, NMT1, NNMT, NOCT, NOP10, NOSIP, NPAS4, NPC1, NR1D1, NR1D2, NR2C2, NR3C1, NR3C2, NR4A1, NR4A2,
NR4A3, NRBF2, NRBP2, NRTN, NSD1, NSD3, NSMCE4A, NSUN6, NT5C2, NTPCR, NTSR2, NUDCD3, NUDT18, NUDT19, NUDT5, NUP160, NUP54, NYX, OAZ1, OBSCN, OCIAD2, ODF2L, OLFM1, OPA1, OPN3,
OSBPL10, OSBPL5, OSBPL9, OSTF1, OTUD4, OTULIN, P2RY6, P4HA2, PABPN1L, PAFAH2, PAIP2B, PAN3, PANK1, PAPSS1, PARD6B, PARK7, PARP16, PARP6, PARVB, PAXIP1, PBX2, PBXIP1, PCGF5, PCID2, PDE2A,
PDE4A, PDE7A, PDE8A, PDGFRA, PDIK1L, PDK4, PDLIM5, PDLIM7, PDP1, PDPR, PEBP4, PER1, PFDN1, PFDN2, PFKFB1, PFKFB3, PFKFB4, PFN1, PGAM2, PGAP2, PGC, PGK1, PGM2, PHF14, PHF2,
PHF23, PHF3, PHIP, PHKA1, PHKG1, PHLDA3, PHLDB1, PHOSPHO1, PHYHD1, PIAS2, PIEZO1, PIGV, PIK3IP1, PIM1, PIM3, PJA2, PKD1, PKDCC, PKM, PLA2G12A, PLA2G4E, PLAG1, PLB1, PLCB2, PLD1,
PLEKHD1, PLEKHF1, PLEKHG2, PLIN3, PLIN4, PLK3, PLOD1, PLP2, PLVAP, PLXND1, PMEPA1, PMP22, PNKD, PNMT, PNPLA2, PNPLA5, PNPLA8, PNRC1, PODN, POLR2A, POMC, PPARD, PPFIA1, PPFIA4, PPL,
PPM1G, PPP1CB, PPP1R10, PPP1R12A, PPP1R13B, PPP1R14B, PPP1R3C, PPP2CB, PPP2R3A, PPP4C, PPP4R3B, PPP4R4, PRELP, PREPL, PRG4, PRICKLE3, PRKACA, PRKAG3, PRKCD, PRKRA, PRODH, PRPF19, PRPF40B, PRR12, PRR14,
PRR15L, PRR33, PRRC2B, PRRT3, PRSS8, PRX, PSAP, PSMA6, PSMB7, PSMC1, PSMC2, PSMD8, PTCH1, PTEN, PTGDS, PTH2, PTMA, PTMS, PTPA, PTPMT1, PTPN1, PTPN11, PTPN12, PTPN3, PTPN4,
PTTG1IP, PUM2, PURA, PXN, PYGM, QRICH1, RAB11FIP2, RAB11FIP3, RAB1A, RAB21, RAB27A, RAB3A, RAB44, RAD23B, RALBP1, RALGDS, RALY, RANBP10, RAP1GDS1, RAP2A, RAP2B, RARA, RARG, RASA1, RASL10B,
RASL11B, RASL12, RASSF1, RASSF2, RBFOX2, RBM24, RBM38, RBM39, RBP7, RC3H1, RCN3, RCOR1, RCSD1, RDH8, RDM1, REEP3, RELB, RELL1, REP15, RERE, REV1, RFLNA, RFX1, RGS8, RHBDF2,
RHBDL3, RHOBTB1, RHOF, RHOJ, RILPL1, RMP64, RNASE13, RNF10, RNF122, RNF144B, RNF146, RNF157, RNF220, RNF31, RNF5, RNF6, RNH1, RNLS, RNPC3, RNPEP, RNU11, ROCK2, RPL30, RPL37, RPN1,
RPRD1B, RPRD2, RPS14, RPS19, RPS28, RPTOR, RRAS, RREB1, RRM2B, RSAD1, RSPH6A, RSRP1, RTEL1, RTKN, RUBCN, RUSC1, RUSC2, S100A10, S100A2, SACM1L, SAMD1, SAMM50, SAP130, SAR1B, SBF2,
SCAMP2, SCHIP1, SCNN1A, SDC4, SDCBP2, SDS, SEC14L1, SEC24A, SEC61G, SEH1L, SEL1L3, SELENOP, SEMA3B, SEMA3C, SEMA3F, SEMA4C, SEMA6C, SEMA7A, SENP1, SERF2, SERPINA12, SERPINE1, SERTAD1, SERTAD3, SESN1,
SET, SETD1B, SETD2, SETD5, SETD7, SETSIP, SF3A3, SF3B1, SFPQ, SGCA, SGK1, SGK3, SGMS1, SH2B3, SH2D3C, SH3BP2, SH3BP4, SH3BP5, SH3GLB1, SH3PXD2A, SH3PXD2B, SHISA4, SHROOM1, SIDT2, SIK1,
SIRT1, SIRT4, SKIL, SLAIN2, SLC10A6, SLC12A9, SLC16A3, SLC16A8, SLC19A2, SLC1A3, SLC1A7, SLC22A12, SLC23A3, SLC25A12, SLC25A23, SLC25A25, SLC25A30, SLC25A4, SLC26A1, SLC27A1, SLC27A3, SLC28A1, SLC28A3, SLC29A1, SLC2A4,
SLC30A2, SLC35B1, SLC35E1, SLC35E4, SLC35F5, SLC37A1, SLC38A2, SLC38A3, SLC39A14, SLC41A3, SLC44A2, SLC47A1, SLC47A2, SLC5A6, SLC6A12, SLC6A8, SLC7A6OS, SLCO2B1, SLCO3A1, SMAD6, SMARCAL1, SMARCD2, SMARCD3, SMARCE1, SMCO1,
SMG7, SMIM17, SMOX, SMTN, SMTNL2, SMYD2, SNAP25, SNED1, SNN, SNRK, SNTA1, SNX1, SNX21, SOCS3, SORBS3, SORT1, SOX13, SP1, SP2, SP3, SP4, SP7, SPACA6, SPATA4, SPATA45,
SPDL1, SPEG, SPEN, SPNS1, SPNS2, SPRED1, SPRED2, SPRY2, SPSB2, SPTB, SPTY2D1, SREK1, SRGAP2, SRL, SRP14, SRSF2, SRSF3, SRSF7, SSBP3, SSC4D, SSR3, ST3GAL3, ST6GALNAC4, ST7L, STAG1,
STAT1, STAT3, STBD1, STIM1, STIM2, STIP1, STK33, STK38, STK40, STMN4, STON1, STON1-GTF2A1L, STRIP2, STUM, STX16, SUB1, SUDS3, SULT1A1, SULT1A2, SULT1A3, SULT1A4, SUMO3, SUN2, SUSD2, SVIL,
SWAP70, SWSAP1, SYDE2, SYK, SYN2, SYNE3, SYNGR2, SYNPO, SYNPO2L, SYS1, TAB2, TAC4, TACC3, TAF5, TAF8, TANGO2, TBC1D16, TBC1D19, TBC1D22A, TBCB, TBL1XR1, TBX1, TBX2, TBX3, TCAP,
TCF23, TCF25, TCF7L1, TCTN3, TECR, TEF, TEKT1, TEX14, TEX44, TGFBR3, TGM2, THAP3, THBD, THOP1, THRA, TICAM1, TIMP2, TIPARP, TIPE3, TIRAP, TLE2, TLE3, TLE4, TLN1, TLR5,
TMBIM1, TMCO4, TMED10, TMED2, TMEM120B, TMEM184B, TMEM229B, TMEM234, TMEM259, TMEM278, TMEM37, TMEM38B, TMEM39A, TMEM50A, TMEM52, TMEM65, TMEM80, TMEM8B, TMIE, TMPO, TNFAIP2, TNFAIP3, TNFRSF14, TNFRSF17, TNFRSF18,
TNNI2, TNNT3, TNRC18, TNRC6C, TNS2, TNXA, TNXB, TOB1, TOB2, TOM1L2, TOMT, TOR1AIP1, TPBGL, TPCN1, TPM1, TPST2, TRA2B, TRAF3IP2, TRAK1, TRAPPC9, TRIB1, TRIM16, TRIM16L, TRIM26, TRIM41,
TRIM47, TRIM54, TRIM56, TRIM63, TRIM8, TRIOBP, TRIP10, TRMT44, TRNP1, TSHZ1, TSPAN18, TSPAN4, TSPYL2, TTC4, TTLL3, TTLL7, TTN, TTPAL, TTYH1, TUBA4A, TUBA8, TUBG2, TXNIP, UAP1, UBAC2,
UBALD1, UBAP1L, UBB, UBC, UBE2B, UBE2C, UBE2G1, UBE2G2, UBE2H, UBE2R2, UBE2T, UBIAD1, UBR3, UBTF, UBXN2B, UBXN7, UCP3, UFM1, UGCG, UGGT1, UGP2, UGT2A1, UHRF2, UNC119, UNC119B,
UPK3B, USP2, USP22, USP3, USP38, USP47, USP49, USP54, USP7, USP9X, UTP11, UTRN, UTS2R, UVRAG, VAMP8, VASN, VCP, VDAC1, VGLL2, VGLL4, VIT, VKORC1L1, VLDLR, VMP1, VPS13D,
VRK1, VSIR, VSTM2L, WAPL, WASF2, WBP4, WDR62, WDR77, WDSUB1, WEE1, WIPF1, WNK2, WNT11, WNT9A, WRNIP1, WTAP, WWC2, XBP1, XIRP1, XKR7, XTBD1, YBX3, YPEL3, YPEL5, YWHAZ,
YY1, ZBED4, ZBTB1, ZBTB14, ZBTB16, ZBTB17, ZBTB18, ZBTB2, ZBTB21, ZBTB26, ZBTB42, ZBTB44, ZBTB7A, ZBTB7B, ZC2HC1A, ZC3H12A, ZC3H12C, ZC3H3, ZC3H4, ZCCHC14, ZCCHC2, ZCCHC24, ZCCHC8, ZDHHC17, ZFAND3,
ZFAS1, ZFP36, ZFP36L1, ZFP91, ZFPM1, ZMIZ1, ZMIZ2, ZMYM5, ZMYND8, ZNRF1, ZSCAN2, ZSWIM6, ZXDC, ZYX
